# CSRNP3 (cysteine and serine rich nuclear protein 3)

Organism: Homo sapiens
Source: ChEA3 tissue library, adipose
Content: genes co-expressed with the factor in samples of this tissue

Co-expressed genes (300):
OR2AO1P, CD5L, NEK2P4, TMEM31, CCNYL2, AC024937.6, MEIG1, RP11-74M13.4, BNIP3P28, RP11-974F13.5, BMS1P8, AC005363.9, RP11-479O9.3, FAM27B, ZNF826P, AL353898.1, CTNNA3, RP11-187C18.3, CYP2C18, PRRG4, BMS1P10, GNRHR2P1, RPL23AP70, SCX, PPP5D1P,
ABCC6P2, RP3-509I19.1, SPATA6L, IGSF1, PRR13P5, UBXN2B, NHSL2, ZC3H12D, BHMT, DYNC2I1, LNX1, GARNL3, PLCL1, FNBP1L, EFCAB6, AFF1, INPP4B, RP11-366M4.11, PHACTR4, RP11-274B21.1, GABPB2, PCYT1B, SPINK9, COL25A1, ZNF677,
GOLGB1, LRRTM4, CCDC186, SEPTIN7P2, TJP1, AK9, MOB3B, ZNF431, RNF115, MTPAP, NANOGP5, ABI2, FAM117B, RP11-455G16.1, RSF1, KMT2E, ASB11, ZNF180, MRTFB, SLC7A2, CNKSR1, P2RX5-TAX1BP3, BRD10, CWF19L2, THSD7A,
DGKE, ODF2L, ARHGEF9, THAP6, EPB41L4A, SOX5, PLCB1, CCDC102B, CYP21A2, ZNF280D, CLNK, ZNF611, CNOT4, GOLGA4, CYP2A6, MPHOSPH8, GCFC2, ZNF737, RP11-358L22.2, IGF1, EBLN2, ARID4A, OR6R1P, NCOA1, SYNRG,
SPEF2, TLL1, MLLT10, BPTF, GATAD2B, BAZ2B, ZNF660, DICER1, ZNF791, PCDHB14, FBXL20, SH3RF2, ABCC9, LRRC8C, LRRC37B, ZSCAN30, GAB1, PLPPR4, FIGN, KAT6B, SCAI, RBM25, AR, MTCO1P2, RPL5P13,
UTP14C, PCDHB13, BOD1L1, YIPF6, PRDM2, NR5A2, SRRM1, RP11-346I3.2, PTGR2, BRAF, SEMA6D, PCM1, USF3, RP3-403A15.5, ZC3H13, SMG1P6, PIAS1, IGSF10, CCSER2, ZFP14, NFIB, MDM4, LRRC57, CHD6, ZNF91,
SPDYE21, NCOA7, SRGAP3, FAM241A, PREX2, FOXO1, AKAP9, AL023875.1, MYO5C, PMS2P10, TPR, CEP135, TRMT10B, TCEANC2, CEP112, IL17RD, SEMA3D, ZNF347, CDC73, SEC24B, FAM13C, ZNF713, ACADSB, FHL5, RLIMP1,
NSRP1, TYW5, SHROOM4, AGO3, MAGI2, CPEB3, AC019097.7, PELI2, PTPN3, PDLIM1P4, ZNF708, DIAPH2, CFLAR, SSBP2, WNK1, POTEC, GUCY1B1, YPEL1, RFTN2, EYS, NFIA, HYPK, GFOD2, ITPR1, KTN1,
ADRB2, ACP6, TACC1, KIAA1328, FBXO25, TCF4, RNF217, PRKX, TFDP2, KIAA1671, CLASP2, ZNF585B, BP-21264C1.1, FLT1, CCDC91, ITSN2, CXXC4, DOCK9, NPAP1, SPDYE12, TTLL7, ANAPC1P1, SCRN3, GCNT7, NKTR,
OFD1P17, CYP3A5, DBIL5P2, RPS6P20, SPDYE16, CNTNAP2, UTRN, MYO18A, ZNF292, DCX, RP11-380G5.3, SLC13A5, ZNF667, ZNF630, PPARGC1A, MTND5P12, CASP10, NPAT, SMARCA2, ZNF789, OLA1P3, UBN2, ANKRD12, CD2AP, ELK4,
CORO2A, TRIP11, KRIT1, RASEF, RP11-536C10.3, KANSL1L, GPATCH8, FBXL2, DNM3, MLH3, GTF2I, EPC1, PPP1R9A, SLK, BTG2, SORBS2, PGM5P2, DNAL1, RP11-526A4.1, RPAP2, POU2F1, CAPS2, KMT2A, AC009060.1, ANKHD1-EIF4EBP3,
FAM47E, ADAMTSL3, PDE3A, PPIG, MTCYBP3, TSHZ2, SGSM1, PRRC2C, CCDC30, EBF1, SERINC5, SERINC3, ZNF136, PHACTR2, ZNF665, FNIP2, CCDC66, ARHGAP21, ZC3H14, UACA, TTC3, MIPOL1, UNC13C, KIAA0408, ATF7IP2
